Organism: Mus musculus
Source: Alliance of Genome Resources disease annotations
Evidence codes: IEA electronic annotation; TAS traceable author statement

Associated genes (2):
- Myc (Myc proto-oncogene, bHLH transcription factor): marker via orthology, IEA based on MYC (Hsa)
- Pkd1 (polycystin 1, transient receptor potential channel interacting): implicated, TAS (Pkd1<tm1Djmp>) PMID:15496422; TAS (Pkd1<tm2Ggg>) PMID:20075061; TAS (Pkd1<tm2Ggg>) PMID:15579506; 25 more | implicated via orthology, IEA based on PKD1 (Hsa)

Disease: polycystic kidney disease 1
A autosomal dominant polycystic kidney disease that has material basis in autosomal dominant inheritance of mutation in the PKD1 gene on chromosome 16p13.3.
Identifier: DOID:0110858
Synonyms: adult polycystic kidney disease type 1; adult polycystic kidney disease, type I; APKD1; PKD1; polycystic kidney disease type 1; polycystic kidney type 1, autosomal dominant disease
Parent terms: is a autosomal dominant polycystic kidney disease
